microRNA set: establishment of Sertoli cell barrier (GO:0097368)
Species: Homo sapiens
Database: miEAA, GO Annotations indirect mature

microRNAs (63):
hsa-miR-3183, hsa-miR-5193, hsa-miR-3124-3p, hsa-miR-891a-3p, hsa-miR-6890-5p, hsa-miR-3685, hsa-miR-411-5p, hsa-miR-6832-5p, hsa-miR-1238-3p, hsa-miR-4775, hsa-miR-6515-3p, hsa-miR-371a-5p, hsa-miR-8079, hsa-miR-4691-5p, hsa-miR-642a-5p, hsa-miR-93-3p, hsa-miR-4469, hsa-miR-7977, hsa-miR-6884-5p, hsa-miR-3616-5p, hsa-miR-6767-3p, hsa-miR-6811-3p, hsa-miR-155-3p, hsa-miR-6749-3p, hsa-miR-6771-5p,
hsa-let-7a-5p, hsa-miR-6514-3p, hsa-miR-660-3p, hsa-miR-150-5p, hsa-miR-5690, hsa-miR-1236-3p, hsa-miR-371b-5p, hsa-miR-670-3p, hsa-miR-6769b-3p, hsa-miR-129-5p, hsa-miR-3929, hsa-miR-550a-3-5p, hsa-miR-19a-3p, hsa-miR-485-5p, hsa-miR-6855-5p, hsa-miR-6892-3p, hsa-miR-590-3p, hsa-miR-1271-3p, hsa-miR-6746-5p, hsa-miR-6792-3p, hsa-miR-564, hsa-miR-2276-5p, hsa-miR-4723-3p, hsa-miR-665, hsa-miR-4795-5p,
hsa-miR-616-5p, hsa-miR-18a-3p, hsa-miR-373-5p, hsa-miR-214-5p, hsa-miR-193b-5p, hsa-miR-573, hsa-miR-3170, hsa-miR-372-5p, hsa-miR-550a-5p, hsa-miR-4478, hsa-miR-4735-5p, hsa-miR-3149, hsa-miR-1245a
